Gene set: PMC5189935-pmed.1002201.s013.xlsx-HR HER2- Deletion-20P13 ERBB2
Species: Homo sapiens
Database: Enrichr library Rummagene kinases
Study: PMC5189935
Set type: gene sets mined from supplementary tables of open-access papers
Resource: https://rummagene.com/

Genes (31):
- SOX12 (SRY-box transcription factor 12)
- RSPO4 (R-spondin 4)
- FKBP1C (FKBP prolyl isomerase family member 1C)
- NSFL1C (NSFL1 cofactor)
- RBCK1 (RANBP2-type and C3HC4-type zinc finger containing 1)
- ZCCHC3 (zinc finger CCHC-type containing 3)
- TMEM74B (transmembrane protein 74B)
- RAD21L1 (RAD21 cohesin complex component like 1)
- DEFB126 (defensin beta 126)
- ANGPT4 (angiopoietin 4)
- SIRPD (signal regulatory protein delta)
- FAM110A (family with sequence similarity 110 member A)
- DEFB125 (defensin beta 125)
- SIRPA (signal regulatory protein alpha)
- SLC52A3 (solute carrier family 52 member 3)
- SRXN1 (sulfiredoxin 1)
- TCF15 (transcription factor 15)
- CSNK2A3 (casein kinase 2 alpha 3)
- DEFB129 (defensin beta 129)
- SIRPG (signal regulatory protein gamma)
- TRIB3 (tribbles pseudokinase 3)
- TBC1D20 (TBC1 domain family member 20)
- SDCBP2 (syndecan binding protein 2)
- SNPH (syntaphilin)
- SIRPB1 (signal regulatory protein beta 1)
- SCRT2 (scratch family transcriptional repressor 2)
- NRSN2 (neurensin 2)
- FKBP1A (FKBP prolyl isomerase 1A)
- DEFB128 (defensin beta 128)
- PSMF1 (proteasome inhibitor subunit 1)
- CSNK2A1 (casein kinase 2 alpha 1)
